# alpha-L-fucosidase activity

Organism: Bos taurus
Source: Gene Ontology annotations
Aspect: molecular function
Evidence codes: IBA biological aspect of ancestor; IDA direct assay; IEA electronic annotation

Catalysis of the reaction: an alpha-L-fucoside + H2O = an alcohol + L-fucose.

Genes annotated directly (2):
- FUCA1 (alpha-L-fucosidase 1): enables, IDA PMID:9741689; IEA; IBA
- FUCA2 (alpha-L-fucosidase 2): enables, IEA; IBA

Identifier: GO:0004560
Parent terms: is a fucosidase activity
